# PMC10350077-media-7.xlsx-microglia Proteomics LPS-Gene Symbol 1 IRF6

Organism: Homo sapiens
Source: Enrichr library Rummagene transcription factors
Set type: gene sets mined from supplementary tables of open-access papers
Resource: https://rummagene.com/

Genes (408):
ETNK1, PRCC, NUDT16, PI4KA, KCTD5, TMEM259, CELF2, UBAC1, SUMO3, HAS1, COG2, RBM5, REEP4, MAN2B1, NUP62, TGFBR1, APAF1, AGTRAP, PRPF18, GPR84, RPL18, DNM3, BID, PPIE, TNFSF13B,
SLTM, DIDO1, ANKRD17, NDUFB5, PPP2R5E, PICALM, ADGRG5, QARS1, VKORC1, CPM, NOPCHAP1, ANP32B, ABHD14B, SRSF11, ERG28, ATP5IF1, GSPT2, RICTOR, CCDC38, PRIM1, ZDHHC5, UGP2, CD99, RPS3, EFTUD2,
NUB1, TPM1, LYPLA2, SLC2A8, PGLS, RAB5IF, RBM33, HNRNPU, AP5Z1, COLEC12, SMARCA5, EIF2B2, POU2F1, LSS, CSTF2T, MCRIP1, AMACR, YARS1, PDCD1LG2, LACTB2, ARFGAP1, SMARCA2, PDAP1, BLOC1S4, PEA15,
HSD17B14, KCNK6, PAK1, KHNYN, PLCB3, TNFAIP3, CCAR2, CYTH4, PYGL, SUMF2, MMAA, AKR1A1, MYCBP2, CNOT7, ARPC1B, SCAF8, DECR2, RAB11A, SLC2A13, PSME4, IMPACT, XPNPEP3, THOC5, HDLBP, ETHE1,
CFB, AP2B1, FAM114A1, PANK4, ARSA, SPCS1, ATG4C, MSR1, EXOC1, TNPO3, HNRNPK, P4HA1, PSMC4, MRPL32, EMC10, LAMTOR1, DNAJB12, PPP2CB, WDR3, CORO1A, PTGES3L-AARSD1, DDX27, PRPF39, LIN28B, TMEM230,
LDHA, ATP2B4, CACTIN, STRADA, HNRNPD, ATP5PB, ARCN1, PXN, ATP5PF, MRPL16, COPS7A, BNIP2, TANGO6, GSKIP, BYSL, WAS, CTSA, CSK, FAM162A, PUS7, MERTK, LRCH1, APOC1, NCKAP1L, IMPA2,
POLD1, RSPRY1, RAVER1, RANBP6, NMT1, AARSD1, CHP1, EZR, ALG3, NOP9, SLC8A1, COX20, ANK2, PFDN2, ERBIN, DOK2, UBE3A, STARD3, MTHFD2, EXOC4, TRAPPC12, PAFAH2, SRM, SLC7A8, THOC2,
IMMT, PDLIM5, RPL26, MTAP, NUP133, CSTF2, SYK, IRF2BPL, TAX1BP3, TLR8, NENF, APPL1, SBF1, MPZL1, CBR3, ZFPL1, RUNX2, ABCD2, COPB1, ATAD1, LPP, PDS5A, HNRNPDL, CNOT11, RNASET2,
S100A11, AUH, PPAT, DNPH1, SIPA1L1, SPRYD7, CASP9, ECHS1, SAAL1, FBXO2, SEC61A1, FHL3, GRB2, APMAP, HSPBAP1, SRCAP, GNB2, MBOAT7, ZW10, SNRPE, RPL6, THAP11, PNKP, VPS13C, MBP,
BTF3L4, EIF4B, FAR1, MAOA, UBR4, PPP2CA, GGPS1, CLPTM1, OXCT1, SOD1, RANBP1, LAMB2, ZDHHC7, NAPG, LRP10, NXF1, ATP5ME, SYNE1, LRP1, PAFAH1B1, NAGA, TREX1, CRYBB1, STX8, NCOR2,
TPST2, SYAP1, TOR4A, ECSIT, CUL4A, EPS8, PELP1, ASH2L, SLC12A9, NCOR1, DOK3, BZW2, CHMP2B, SLC43A3, HMGCS1, LRRC8C, SIPA1L3, CLPX, NDUFA11, MTG1, PSMB5, MRPL55, ARFIP1, SDS, CYP27A1,
TF, ACSL3, HNRNPA3, PTGS1, MRRF, GNPNAT1, HACD3, TTLL12, TBL1XR1, MYH11, HSPH1, LYSMD2, MRPL38, YWHAG, TRPM4, RAB7A, TUBG1, GIT1, PLBD2, HIBCH, SPTBN1, SURF4, PDLIM7, HS1BP3, NINJ1,
WASF2, HBZ, EPS15L1, ELP3, OSBPL11, GBA1, MRPS6, TBC1D10B, STX5, NUBP2, PPP2R2A, MTA1, GCDH, MRPL40, ACTR1A, PCCB, WDR77, CCT3, HPCAL1, SART1, STX12, TBC1D4, CASP3, TMEM106A, ADNP,
RIT1, CEP170, DDX20, SNRNP200, CBX5, RPL13A, LONP1, INPP5B, CDK6, TMPO, DPF2, UTP14C, TWF2, LIMS1, ABHD16A, NISCH, BAIAP2, IFI44, SPAG9, NELFCD, PEBP1, NDUFV2, SEC61B, SIAE, RPS9,
AURKAIP1, ADPRH, RBM39, TTC13, PDCD11, CMAS, CWF19L1, ARRDC1, SNX10, EFHD2, SLC25A22, NDUFB6, BLTP3A, L3HYPDH, PFKM, ENGASE, RPL26L1, M6PR, IBA57, PSMA6, SULT1C2, BLMH, BCL2L13, LRRC41, PFKFB3,
PPIA, CMKLR1, CISD2, TXNIP, CHERP, COG8, FES, DDX59, SLC25A35, DNAH6, ACOT11, PEX3, COL6A1, MSN, UQCC1, UTP14A, SPG7, TMEM268, ANTXR1, AGA, ME2, GRAMD2B, SSBP1, TOMM22, NFKBIB,
CXCL10, FGG, HSPG2, SPAST, HDGFL2, PAPSS1, PPIL1, TIPE2

Study: PMC10350077
